NONHSAG039943
Homo sapiens, miEAA, NPInter mature

microRNAs (5):
- hsa-miR-185-3p
- hsa-miR-4306
- hsa-miR-4644
- hsa-miR-6088
- hsa-miR-7-2-3p
